cellular response to glucoside (GO:1904632)
Mus musculus, miEAA, GO Annotations indirect mature

microRNAs (2):
mmu-miR-146b-5p, mmu-miR-124-3p
